positive regulation of type 2 immune response
Gallus gallus, Gene Ontology annotations

Any process that activates or increases the frequency, rate, or extent of a type 2 immune response.

Identifier: GO:0002830
Synonyms: up regulation of type 2 immune response; up-regulation of type 2 immune response; upregulation of type 2 immune response
Parent terms: is a regulation of type 2 immune response; is a positive regulation of immune response
Regulates: positively regulates type 2 immune response
Child terms with annotated genes: positive regulation of T-helper 2 cell differentiation (2); positive regulation of T-helper 2 cell cytokine production (4)
Aspect: biological process
Evidence codes: IBA biological aspect of ancestor; IEA electronic annotation

Genes annotated directly (1):
- CD74 (CD74 molecule): involved in, IBA; IEA

Further genes annotated to more specific terms (5):
RARA, RSAD2, DENND1B, PRKCZ, CD81
